# Terminally differentiated effector memory cell, Blood

Organism: Homo sapiens
Source: singleCellBase
Tissue: Blood

Markers, PMID 30890702 (3):
- CD3
- CD45RA
- CD8A (CD8 subunit alpha)

Papers: Impact of constitutional TET2 haploinsufficiency on molecular and clinical phenotype in Humans
